Organism: Homo sapiens
Source: DISEASES (Jensen lab), knowledge channel; confidence from 1 to 5

Genes annotated directly (2):
- SAA1 (serum amyloid A1): confidence 4, AmyCo
- SAA2 (serum amyloid A2): confidence 4, AmyCo

Term: bronchiectasis
A bronchial disease that is a chronic inflammatory condition of one or more bronchi or bronchioles marked by dilatation and loss of elasticity of the walls resulting from damage to the airway wall leading to the formation of small sacs on the bronchial wall and impairment of cilia mobility in the lung. Inflammation of the bronchial wall increases mucus secretion which serves as a breeding ground for bacteria. Bronchiectasis is caused by repeated respiratory infections, immune deficiency disorders, hereditary disorders (cystic fibrosis or primary ciliary dyskinesia), mechanical factors (inhaled object or a lung tumor) or inhaling toxic substances.
Identifier: DOID:9563
Synonyms: bronchiectases; Polynesian bronchiectasis
Parent terms: is a bronchial disease
